# Tracheobronchopathia osteoplastica

Organism: Homo sapiens
Source: Enrichr library Rare Diseases AutoRIF ARCHS4 Predictions
Set type: genes associated with a disease
Resource: https://amp.pharm.mssm.edu/geneshot/

Genes (200):
ISY1-RAB43, PBXIP1, MXD4, TOM1L2, INF2, SF1, COL18A1, PLCG1, MINK1, PHC2, ARFGAP1, HNRNPUL1, INTS1, RNF44, BAG6, ERF, FAM168B, CLSTN3, GAA, NOP9, SPTAN1, SBF1, TAOK2, CHD3, CLCN7,
ATXN7L3, FBXL19, STRN4, MARK2, PITPNM1, MEGF8, PBX2, ZMIZ2, NUMA1, ITPK1, CIC, UPF1, ABCA2, GNB2, ZSWIM8, ZNF865, PPP3R1, PI4KA, GNB1, SYNGAP1, BCL9L, TNRC18, ATG2A, ZER1, ANAPC2,
PHRF1, USP19, ATRN, GIT1, CLPTM1, PLXNB2, TBC1D9B, WDTC1, TRIM8, GRK2, TG, ECE1, PTPA, PPP6R1, SRRM2, TSHR, COL9A3, NDST1, NFE2L1, PPP1R12C, TMEM184B, TNK2, RP11-958N24.1, MAPK8IP3, ARHGEF18,
LRP10, REXO1, SUPT6H, CLIP2, APH1A, SCAF1, CABIN1, SGSM2, GNAI2, SH3GLB2, PACS1, U2AF2, MPRIP, USF2, AP3D1, PPP1R9B, BLTP2, TMEM127, FKBP8, GPR107, FAM53B, MGRN1, KCTD2, OGFR, AKT1,
CEP170B, NEURL4, TMEM259, SBNO2, DNAJC5, ERGIC1, FURIN, SLC26A4, SEC61A1, SEPTIN9, WDR81, PRR12, KDM5C, MED25, SH3BP5L, GRINA, PRRC2B, ULK1, NUCB1, FAM168A, NOTCH1, SDF4, SKI, CTDSP1, DGKZ,
CDC42BPB, RAB5B, RUSF1, MOGS, POLR2A, RAP1GAP, SLC38A10, SIN3B, DYNLL2, DAB2IP, RRBP1, ZNF316, FOXE1, CCAR2, DGCR2, ACAP3, WBP2, RAB35, PNPLA6, RAI1, HIRA, PRKACA, SNRNP70, INPPL1, MTSS2,
GANAB, PTPN23, ATN1, PCNX3, PHF2, NACC2, ACIN1, UBTF, ZC3H7B, EXOC7, SEC16A, ADD1, DNM2, ARHGEF11, TMEM63B, ATXN2L, SMG5, CNOT12, CENPB, PRRC2A, PPP6R2, CAPN1, IQSEC1, RXRA, FBRS,
XAB2, KLF16, PLEKHM2, LASP1, RALGDS, ARHGAP35, TFE3, DCAF15, IGSF8, PRKCSH, DNAJB2, SUN2, CTD-2182N23.1, GAK, BTBD2, NCOR2, GTF3C1, SREBF2, INPP5J, TLE5, CSNK1G2, PIP5K1C, CAMTA2, LENG8, ARF3
